Organism: Caenorhabditis elegans
Source: Alliance of Genome Resources curated wild-type expression

Genes expressed here (1):
- egl-5 (Homeobox protein egl-5): (Nematoda Life Stage, in situ reporter) PMID:12791273; (Nematoda Life Stage, immunohistochemistry) PMID:10049576

Structure: V6R.ppp
post-embryonic cell of pedigree V6R.ppp
Identifier: WBbt:0007544
Parent terms: is a post-embryonic cell
